GO term: pore-forming activity
Species: Dictyostelium discoideum
Database: Gene Ontology annotations
Description: An activity in which a protein is inserted into the membrane of another cell where it forms transmembrane pores. Pores disrupts the integrity of the cell membrane, resulting in deregulated ion homeostasis, cellular dysfunction, and can result in cell death.
Identifier: GO:0140911
Synonyms: pore forming activity
Parent terms: is a molecular_function
Aspect: molecular function
Evidence codes: IDA direct assay

Genes annotated directly (2):
- DDB_G0279705 (hypothetical protein): enables, IDA PMID:39421968
- DDB_G0279713 (hypothetical protein): enables, IDA PMID:39421968
